# glia

Organism: Homo sapiens
Source: Harmonizome dataset TISSUES Text-mining Tissue Protein Expression Evidence Scores
Set type: tissue
Association: protein-tissue associations from automated text-mining of biomedical literature
Measurement: association by text-mining

The delicate network of branched cells and fibers that supports the tissue of the central nervous system. (BRENDA Tissue and Enzyme Source Ontology, BTO_0000524)

Genes (3225):
GFAP, MBP, AIF1, SLC1A2, NES, GLUL, AQP4, OLIG2, SLC1A3, IL1B, RBFOX3, TNF, S100B, BDNF, MOG, FGF2, NGF, MAG, GALC, EDA, CNP, GDNF, CASP3, PLP1, CNTF,
P2RX7, MAP2, GJA1, ENO2, IL6, OLIG1, TH, PTGS2, SYP, APP, CCL2, KCNJ10, ITGAM, CD68, APOE, CX3CR1, MAPT, JUN, DCX, SOD2, SOX10, AKT1, RTN4, HMOX1, DES,
TLR4, NGFR, PRNP, NTF3, TAP1, NOS2, DECR1, TGFB1, IDH1, FABP7, FN1, P2RX4, MMP9, STAT3, CRYAB, FGF1, GRM5, MTDH, FOS, TNC, IGF1, CD4, CXCL10, TSPO, NCAN,
NKX2-2, GJB6, NCAM1, CREB1, CX3CL1, NRG1, CCR2, TP53, SHH, CHAT, CCL3, DNTT, PTPRZ1, RTN4R, MAPK8, CCR5, PSEN1, ASCL1, TLR2, CNTNAP1, IL1A, SRR, OMG, PCNA, HSPA4,
TNR, TF, QKI, CALB1, NOTCH1, BAX, CD200, VIM, SOX2, FTH1, GLS, FTL, ICAM1, CA2, GLS2, CNR1, CARD17P, STAT1, PAX6, MAP4, PDGFRA, MARCHF7, TREM2, DNAH8, ASPA,
GJB1, PANX1, MAOB, OCLN, MMP2, RICTOR, BACE1, EIF2AK3, NFKBIA, B3GAT1, AGER, ENTPD5, TJP1, VIP, PPARG, NPS, CAT, HLA-B, FGFR1, CCL5, GAP43, GLB1, GJC2, TPPP, CA4,
TAC1, TNFRSF1A, ALB, CLDN5, EGFR, PVALB, SLC6A1, TLR3, MAPK14, BCAN, PC, SRC, CD44, NFE2L2, DAG1, SERPINE2, CLDN11, IL10, ADCYAP1, ACHE, SLC1A6, JAK2, GAL3ST1, VEGFA, CD200R1,
GRIA4, GRM2, FYN, ADNP, GRN, GRM1, PARP1, CXCL12, GAD2, CD40, PROM1, PTEN, NDUFB11, NTF4, TYROBP, MTOR, PLAT, MYD88, SLC2A1, PEA15, INS, HES5, MAPK3, ERVW-1, LINGO1,
IFNB1, GRIA1, CFH, NPC1, SOD1, HMGB1, GCM1, DNM2, HGFAC, CSPG4, LDLR, CTSS, SLC17A7, TAT, CALB2, SLC16A7, MOBP, TARDBP, HDAC9, APOD, RLBP1, IRF1, IDE, CSF2, TUBG1,
BCL2L1, NEFH, NF1, CALM3, CALM2, CALM1, MBTPS1, IDH2, DAO, CDH2, TGFB2, ERBB4, P2RY2, P2RY6, TNFRSF1B, NFASC, GRIN2B, SYN1, ATF3, GJC3, MMP3, MAP1B, HIF1A, DBI, THY1,
GAD1, CXCL1, KNG1, CTSB, GCM2, NOG, EDN3, CTSD, ESR1, NOS3, NR3C1, UGT8, NT5E, ADCY2, MECP2, CALCA, FASLG, RAC3, ARSA, NPY, GPX1, HNRNPA2B1, RAC1, GPR17, PDGFB,
FPR2, GJD2, EDNRB, CCR3, CSF1R, PTGES, IL1RN, RELN, EDN1, SDF4, ABCB1, INA, CCND1, BMP4, PLG, CD163, CD86, PLA2G1B, CAV1, S1PR5, FGFR2, CXCR2, PTPN11, PLA2G4A, PLLP,
BEAN1, CLU, IDO1, SLC1A5, NEFL, CXCR3, PTGS1, SIGLEC11, CASP8, C1QB, NEUROG2, LGALS3, MGMT, SOX1, SLC38A5, TFRC, SEMA3A, KCNJ16, TIMP1, GPX4, ARG1, ELAVL3, GPX5, CXCR4, SLC1A1,
GSK3B, CCL13, HEPACAM, CDK5, ABCA1, NRCAM, ALDH1L1, EPHB3, TNFSF10, TRNAU1AP, GRIK1, NRTN, HTT, CREB3L1, EPOR, SLC38A1, EPHA4, TUBA1A, VCAN, MRAP, ID4, DMD, NPR1, PTPRD, OPALIN,
PTPN12, CRB1, PENK, GUCY2C, SCARB1, CP, SEBOX, ABAT, KCNJ12, NEUROD1, MAL, P2RX2, TNFRSF19, NLRP3, ASTN1, IL34, PTPRC, CDC42, HLA-E, IL1R1, ERBB3, GLUD1, MYT1, PLAU, TRPV1,
CKAP2, ERMN, CDKN2A, CHRNA4, MMP12, EGR1, MLC1, F2R, MAOA, SCARB2, AADAT, CNTN2, SLC11A2, MARCKS, TSC2, OPRM1, AGT, NEFM, VCAM1, CXCL2, GSTA4, SST, SOX8, ID2, CASP9,
BMP2, PADI2, ABCA2, RHO, FGFR3, NTN1, CCL4, SOCS3, PTGDS, S1PR1, CD36, GSTA3, LGALS1, SLC7A11, C5AR1, CDK4, GSTA2, CD47, FKTN, PROS1, SLC8A1, TLR9, GSTA1, NFIX, ACTB,
ACTG1, AIFM1, P2RY14, IL4, GJC1, AQP1, BECN1, MT3, ANXA5, PTN, SCN8A, TIMP2, IFNA1, CCR1, SOX9, GRIA2, MXD4, EZR, LIFR, PHLDB1, THBS1, CCDC26, CYSLTR2, CSF1, NKX6-2,
FLT1, ADORA2A, CD34, ADORA1, NFIA, PYGB, SLC16A3, SLC16A4, PYGL, KCNA2, CXCL9, SLC16A1, CORT, SPP1, PYGM, SLC1A7, FUT4, PMP22, GCLC, FUS, KCNJ2, EPO, ALOX5, PHGDH, P2RX1,
NPPA, L1CAM, POU4F1, DNMT3B, NGB, CNTFR, JAG1, JAK1, GRIN2A, KCNJ8, SERPINE1, RNASEH2A, TACR1, CST3, OSM, GNRH1, ITPR2, ADK, SLC8A2, MPZ, MDK, MRC1, ABCD1, EDNRA, NEUROG1,
ESR2, HNRNPDL, LTA, NDRG2, SLC17A6, NPC2, PDGFRB, RELA, PHF1, IL18, CD46, GRM3, HRAS, MME, CNTN6, VWF, BCHE, PDYN, CLN6, CIITA, QPRT, RS1, HK1, HSPA8, CR1,
HNRNPC, GRM4, CDKN1B, CDK2, CYP2J2, PPARA, SLC38A2, TYRO3, KCNJ4, AQP9, H3-3B, H3-3A, TLR1, LCN2, BCS1L, LAMB2, F8, S100A9, GJB2, H3-7, HSP90AA1, NRP1, SLC6A6, IL2, KAT5,
P2RX3, RCVRN, SPG7, KMO, MPO, ENTPD2, ACP3, FAAH, NFIC, MGAM, DUOX1, HBEGF, CD40LG, HSPD1, PLA2G10, CDKN1A, P2RY1, GMFB, DDIT3, HMGCR, RET, KCNA1, KCNN4, PSMC6, XIAP,
GAPDH, VAMP3, SIRT2, PAX2, CA13, SMAD2, PLA2G2A, PTPN6, NTS, CASR, ADM, ENPP2, DIO2, OLIG3, MIF, SORT1, ABCC1, FMR1, VIPR1, LRRK2, CHGA, C3, HAAO, ADAM10, TGFB3,
KEAP1, TGM2, SLC4A4, METRN, GLUD2, CD81, ATF4, ALPL, NEUROD4, CEBPD, LEP, PTPN3, MLXIPL, SNCA, KIAA1549, TNFRSF12A, SPARCL1, NOTCH4, PARK7, STIP1, POMC, CXCL8, ALPG, ALPP, ENO1,
VAMP2, GRIK4, DLG4, ELANE, PSEN2, EIF2S1, FUBP1, SLC29A1, SLC22A3, CCL21, HMOX2, NAGLU, KCNN3, TSPAN2, COMT, FGF9, IL17A, SERPINB1, UTRN, MET, PRF1, ERBB2, TSC1, BEST1, NPPC,
COX8A, RAB31, KLF4, PPP1R3C, BEX3, ZHX2, S1PR3, GDF5, C3AR1, DUOX2, NOTCH3, IGFBP2, BCL2, SYNM, RDX, SLC6A4, ASIC1, PANX2, ICAM5, LYN, S100A6, PXN, CBS, BAG3, AVP,
ST8SIA2, FOSB, LGALS4, CRB2, RBPJ, CRH, GLI1, CD59, CCN2, SAG, AFM, CISH, CSTB, PTPRB, MBTPS2, GSR, CYBB, NUMB, HEXA, MMP1, TERT, CASP7, BYSL, ADAM17, IRF3,
PLA2G6, YWHAG, AXL, GAL, ACO2, NOS1, SMPD1, NR1I2, BCAT1, CYP46A1, CLN5, BMP7, SEMA4D, CADM3, KCNA5, HSPA5, KLK6, RIGI, DPYSL2, CCL4L2, IGF2, ABCC8, CNR2, ADA, ASS1,
BIRC5, HTR1A, CCL4L1, SMPD2, ATF6, CA1, C5, IRF7, RBX1, CCL7, FOSL1, SMAD3, NTSR2, ENTPD1, ATG5, G6PD, IGKV1-17, CAMK2G, TICAM2, GCLM, CD55, CAST, REST, TRPV4, SQSTM1,
FOLH1, IFIT1, HDAC1, ABCG1, MFGE8, NANOG, C9orf72, GOT2, TRPC1, MSN, SDC2, GSN, TMSB4X, LEPR, ABCC3, GRIN3A, MRPS7, GRM8, ANGPT1, EMX1, DRD2, STAT6, PTGER4, APLNR, PLD1,
RPS6KB1, IL13, GAS6, YY1, SLC16A2, MAPK1, DDX54, GPR18, BCAT2, NFAT5, HSF1, HLA-DRB1, ACAN, MAP6, PTPA, PTCH1, RBP3, ITGB1, RANGRF, ABCD2, EFNB2, IGF1R, PHYH, SNAP23, ATF5,
MARCKSL1, EDN2, HPGDS, MAPKAPK2, KCNJ11, TECTA, ISL1, DHRS9, JUND, NOTCH2, VCL, MIB1, YWHAQ, TIMP3, HSF2, POU3F2, IARS1, HLA-C, CCL20, CSAD, POU3F4, RD3, HSP90B1, RGS10, SRY,
LAMP2, XBP1, PDE4A, SDC3, SNCB, SOCS1, NFIB, ADORA3, TAPBP, ABCG4, CEND1, F2RL1, PLD2, MNX1, CYSLTR1, BDKRB1, TLR7, MAP2K3, BMI1, CHI3L1, C1R, MDM2, PTGES2, NOTCH2NLA, CCN1,
SIRT1, GRIN2C, LYZ, S100A4, GALR2, CALR, MSI1, ATRN, PRKN, CEBPB, GPER1, LRP2, WNT3A, OPA1, HYOU1, SOX6, HDAC2, ACOD1, SLC13A3, ABCG2, FOXP3, LPA, GYPE, PSAP, CMKLR2,
LAMP1, PLXNA4, ADRB2, CD276, LOX, VSX2, EFNA3, SMAD4, NSF, ADAMTS3, DBH, RAB40C, IL3, ATM, MYOC, MAP1A, RTEL1, GBA1, IRF8, LAMA2, MARK3, CDNF, RTN3, IGFBP1, MAP3K5,
HBA1, HBA2, DDC, C1QBP, CREBBP, CTSA, MPDZ, TP53BP2, OGDH, RAB3A, DICER1, SMUG1, CRYZ, ADAMTS4, CLIC1, MEGF10, CDKN1C, VLDLR, GPRIN3, TNFSF13B, RTKN, ITGA4, WNT1, INSR, TXN,
PGF, OXGR1, EPHB1, GRIA3, GFRA1, ODC1, CADM1, ERN1, ANK3, CXCR6, CD9, CASP6, MARCO, NDRG1, RB1, HSD3B1, CKB, CNST, MAL2, EFNB3, C10orf88, ESAM, CD80, GPC1, MYLK,
DLG1, NTSR1, MAPK9, MX1, SPOCK1, EIF2B5, FLOT1, TRPC3, REL, FSCN1, NEO1, EMG1, BCL2L11, DLX1, MAPK11, GSS, ANXA1, NLRP1, SEMA6A, NFKBIB, PSENEN, PSPN, UBB, ID1, TRAF6,
EPB41, MMP24, CCR8, HAVCR1, FEZ1, RAB40A, PDGFA, POMGNT1, CAV2, LMNB1, FZD1, EMP3, HMMR, FCGR1A, DCC, KCNA6, IGFBP5, CXCL16, HNRNPA1, ITGAX, AQP5, TYK2, HSPA1A, TRPV2, SLC1A4,
SNCAIP, MT2A, SCN3A, CXCR1, SLC25A12, EEA1, SULF1, IL12B, LRIG2, CLDN1, MAP2K4, HVCN1, ABCC4, MAP2K1, SLC40A1, DPYSL3, KYNU, EPB41L2, SUCNR1, TRPA1, EPS15, B4GALNT1, CTSE, ATXN3, NQO1,
MPP3, OPRK1, FABP5, NINJ1, LGI1, ACO1, PPARD, MMP14, CYP2E1, LRRC8B, PNMA8A, CNOT2, PLD4, KLHL2, GPNMB, TRPM3, SYK, PDE4B, DDOST, NR3C2, IDUA, KLF10, GUSB, EZH2, GAMT,
DISC1, PICK1, ADGRB1, GRM7, DOP1A, C1S, DYRK1A, DPP7, AR, ST8SIA4, IL6R, PFKM, DNMT1, H2AX, EFNA5, MC1R, CXCL11, CCK, SLC12A6, ITM2B, PNOC, MYT1L, ID3, SMO, IL23A,
GPR37L1, GPHN, CLDN7, C1QA, UBC, CAV3, KYAT1, HPSE, ARTN, PRDX6, MGLL, EPHA3, CYBA, ANXA7, GPR55, TMPRSS5, TPP1, DBN1, LGI3, PNP, CTF1, STMN2, EPHB2, POMT1, RPS27A,
PPT1, CLN3, GCDH, IFITM3, SPHK1, RETNLB, PAX3, ITGB8, NOX4, ECE2, F2, FA2H, DLL1, CRYBA1, VEGFB, IGFBP6, ABHD6, NF2, KCNC1, PRND, MYO5A, NTRK1, SLC17A8, KCNIP3, COL25A1,
FGF5, ABCD3, SELENOS, B4GALT6, S100P, P2RY10, GALR1, CXCL13, S100A1, ELOVL1, CDKN2B, NTRK2, SPARC, PHACTR4, TPH1, MPST, HSPB1, ROBO1, BEND3, AQP3, SOX11, SOCS2, CAMSAP1, FOXG1, NLGN1,
HNRNPF, KDR, VAX1, NSG1, BNIP3, MAP3K13, CDH4, PRDX1, HAND2, AKR1B1, MANF, MCM7, STAR, NPAT, OSMR, HSPB2, HOXB8, BCL2L12, STK38L, NGEF, ATIC, RDH8, B2M, CHMP2B, ISG15,
KCNK2, SH3KBP1, CTSG, SLC18A3, NECTIN1, ABCA8, PI3, JAK3, SRRM1, POU3F1, IFNG, ANXA2, RAP2B, IFNGR1, RAB1B, EFNB1, PTAFR, SEMA6C, XPNPEP1, CARTPT, SLC6A8, SSBP3, CHST11, SAR1A, CCND2,
EIF4G2, NOD2, UNC5B, EN1, ARF3, NOX1, S1PR2, HAS1, HTRA4, IKBKB, FADD, SNTA1, SLC29A2, GZMB, ACE, MVP, SSBP2, CAPN2, KCNH6, SLC18A2, LRP8, GHRL, ITGA2, MEFV, IGFBP3,
FGF8, ORAI1, PTPRG, SOX5, RCAN1, FSIP1, HEXB, SCN10A, RIPK1, CRHR1, MERTK, CD38, FOXD3, BEX2, PPIF, PGK1, GOT1, PACRG, TLR8, EGR2, KDM6B, PRX, CCL8, ANOS1, SMPD3,
PTGES3, M6PR, GRIN2D, C1QTNF4, ABHD12, PRKDC, LY6H, GCG, CPEB1, ATP10B, SNCG, KCNK10, CCR7, AGRP, RHOB, TFEB, PNMA2, BEX1, PEBP1, CD74, C11orf21, TBR1, LDHA, OGT, SOX4,
TNS1, MCRIP2, S100A8, FGFR4, ILK, MMP7, ATP11A, HOXA2, FBP1, RPS6KA5, TNFAIP3, AHSG, SNTG2, CSN1S1, RHEB, TCF3, EPHX2, PPP1R15A, KCNMA1, CNTN1, LENEP, PLCG1, DUSP6, IL16, CANX,
SP1, NR2E1, CA14, SLC32A1, CCR6, VPS54, ZNF175, NR2F1, TRPC4, WAS, HGF, UNC5A, GABBR1, SGSH, HSPA9, TGFBR2, CALCRL, S100A13, FLNA, SEMA6D, SLC25A27, SIRPB1, OCM, ENTPD4, POU3F3,
PALS1, DPYSL4, SEPTIN5, IL15, SRSF1, APOA1, MELK, FABP3, PPP1R1B, MIR146A, PREP, RHOD, MKI67, KCNA4, TCF7L2, SLC44A1, TPM1, ZBTB45, PRG2, SLCO1C1, RBM3, HMGCS1, APLP1, GRIK5, UGCG,
ITGB4, PDE5A, TMEM176B, NDE1, TNFRSF21, SLC8A3, FURIN, PARG, IL12RB1, FLT4, NDUFAB1, IQGAP1, CCNT1, TTR, STIM1, VEGFC, PITX3, CBL, RAPGEF3, MC4R, HMGN3, MGAT4C, TJP2, RAMP1, MYRF,
SYT4, HTATIP2, DPYSL5, IRS1, ACP2, CTSL, SCRG1, FLYWCH1, ITGAL, WNT7A, ATOH7, AATF, BDKRB2, ACTL6A, HDLBP, DDR1, NKX2-1, PPP4C, IMPA2, MAP3K7, CPE, MCM2, LAP3, RTN4RL2, CLCN3,
FFAR1, FOXJ1, ANPEP, IL2RA, SPAST, IRAK1, COX4I1, ATP7A, SERPINA3, SGK1, PALLD, PGR, CLDND1, HCRT, HAPLN4, GPR37, CAMK4, PKM, EPHA5, FXN, CDSN, UNC13C, COX4I2, IRF6, OGG1,
SHANK2, PMP2, RTN4IP1, VAV1, STAT2, PRDX2, APCS, GCN1, OTX2, IRF9, ANGPT2, NPTN, PLXNA1, TRIM37, AGO2, NLRP12, HTR1B, HAND1, SNURF, RBL2, DCN, CACNA1A, UCP2, H4C3, H4C2,
H4C1, H4C6, H4C5, H4C4, H4C12, H4C11, H4C9, H4C8, H4C15, H4C14, PDXK, CDH1, MGAT5B, GSTP1, NAB2, OGFR, HNMT, H4C13, H4C16, SLC12A7, IGF2R, GLI4, ADAMTS5, KRAS, IL18RAP,
ANXA3, SSTR4, SCG2, CCN3, XPO1, SELP, BRD1, SCD5, ITGB6, STX1A, ITGB2, FZD2, VPS4A, GPM6B, MMGT1, THBS4, BMPR1B, PSMB10, BMP6, SELE, RORA, ANXA4, A4GALT, SIRPA, SEMA3F,
DGKI, H1-0, SLC9A9, CYP1A1, MECOM, TFPI2, NRGN, HLA-DPB1, MAP3K12, LGALS7, XYLT1, SLC44A2, RGCC, TFAM, PCLAF, RASA1, LILRA6, EFNA4, TOP1, LRRC4, CDK6, ING4, IL13RA2, CCNB1, CDC25C,
TXLNA, FBXO17, CDK1, E2F4, RFX1, CHEK1, SYF2, MIR21, MUC5B, PLK1, SARS1, PFDN1, NMBR, DIABLO, HPD, RAD51, CEP350, MIR184, BAD, WEE1, MIR145, MIR137, MYCN, NMB, LRIG1,
TNFRSF10B, TP53TG5, GTF3C5, ATG7, CEP162, CXADR, LRRFIP1, MAP1LC3B, MIR10B, CA9, APAF1, ITGAV, FPR1, GNA15, ZNF320, SEMA3G, GNA11, SEMA6B, KIF5B, SEMA3B, LRP1B, MIR17, MX2, YEATS4, PDCD4,
LRIG3, XRCC6, GRP, NRL, MAGED4B, MAGED4, EPHA2, HIC1, ASMT, TGIF2LX, MIR221, SKP2, TUBG2, TMEM14A, SEC23IP, PRKD2, MYC, AEBP1, P2RY11, PPAN-P2RY11, GDF15, EFNA1, HRH1, CRX, ST6GAL1,
NTRK3, LAMA4, GADD45A, RSL1D1, ING1, PIK3CA, MXD3, RECK, PDE6G, CCND3, CHI3L2, AURKA, ST6GAL2, DDX1, SPAG1, BNIP3L, CCNK, PCDH18, ST8SIA3, TRHDE, PITX1, GPR132, IFIT2, ARR3, POLE2,
PRKCH, DIS3L, EEF2K, HTR3A, RPS6, OVCA2, CUL9, ULK1, XRCC2, COL18A1, ANKHD1, BIRC3, DNASE1L3, CARD6, ASIC2, WNT2, DAP3, PI15, JAG2, NUCLEOLIN, IGFBP7, IGHV3-30, PDE6A, FOCAD, COL16A1,
APBB1, DUSP5, HOXD10, ESRRG, MIR222, EGFLAM, GUCY1A1, SOX17, SFN, P2RY4, ABCF3, BFAR, BCAR1, MGAT3, ARF4, CRK, BIRC2, RNF138, RIOK2, NDUFA13, RASAL2, GDI2, BLZF1, RIOK1, SEPTIN7,
AKT2, SPOCK3, ADCY8, CDK7, EFL1, ATAD3A, SLC5A6, UBE2J1, PPM1D, EIF4EBP1, CREBZF, TACR3, CORO1C, ADARB2, P2RY12, ADRA2C, MT1E, F3, PCBP2, ROCK1P1, TMEM183A, PDC, GNAT2, COQ8A, LIN54,
ZFX, EPS8L1, ABCF1, RHBDD1, SLC7A5, NUP107, KIF11, CHPF, NTN4, GRPR, DDX5, PCDHGA10, ETS1, ARHGAP21, DKK1, SC5D, PLEKHA1, CCRL2, PIK3CB, ENDOG, FHL3, PSMG1, NECTIN3, ADRB1, PIKFYVE,
TNFRSF10C, RAP1B, AKT3, SLC17A9, SLC29A4, CHST15, SMC4, IL36B, CACNA1G, NRG2, EAPP, RAB3C, MMP11, MSI2, RCOR1, CXCL3, PLK2, PDCD5, ELK1, ARHGAP27, SSTR2, PYGO2, SETDB1, ABCB10, ADRA2B,
TIGAR, CCNE1, HPDL, CWC27, PPM1H, ADAM23, ADCY6, DUSP11, EFEMP1, EEF2, PTBP1, AURKB, PARP2, DEDD, FAP, OPN1LW, OPN1MW2, GUCY1B1, GRB2, ULK3, TBXA2R, OPN1MW, PPP1R12A, SCTR, GFPT2,
ATF1, ASPM, XRCC5, ADCY4, EPCAM, TALDO1, CDK20, STYK1, ADCY7, ZNF185, GLIPR1, SIM2, NR2E3, UPRT, MAGEB18, MDM4, MKNK2, TCFL5, ADCY5, CARD10, ABCF2, KCNH3, MARK4, ATP1B2, BHLHE23,
PLXNC1, SEPHS1, ADCY1, INPPL1, LIX1, ADCY3, ADCY9, FABP12, GRK3, DDX53, MCL1, ERCC1, USH2A, SAMD9, NDUFB9, TNFRSF10A, HHIP, UPF2, NSMAF, HLA-G, SCN3B, ZNF157, GNA12, COX6A1, CD177,
ADCY10, KIF23, STK11, MALL, SIGLEC10, ERG, STAP1, IGFBP4, GAS1, ITGA11, L3MBTL1, GRK2, OXCT1, SCNN1D, FRMD5, PTGIR, TNFRSF14, ALK, SAMD3, FOXM1, GRK6, ATF6B, GABRA1, PLXNB3, MMP28,
GYPC, CIRBP, TUB, SWAP70, ORC1, RAB3B, SYNJ2, KDM1A, AP5M1, CTNNA3, ADAM12, OPRL1, FNDC3B, MAGEH1, KCNQ3, ELN, PLCB1, FERMT2, NSMCE3, CACNA1H, SHC1, ARF6, HLA-DQB3, PNKP, IL17RC,
ZSWIM5, SLC26A11, STAB2, PGPEP1, SUCLG2, HDAC6, SLC67A1, KCNH1, FNTA, DOHH, CC2D1B, ELAVL2, NR2C2, IL4R, NEDD9, TPD52L2, KCNQ2, EGR4, YBX1, MIR19A, SOX14, FSCN2, NFATC3, RAB40B, ADGRB3,
AGBL2, DMBT1, TGFBR1, RASL10A, TEN1, PIK3CD, NAA50, UBE4A, NUTM1, THRA, EXOSC5, NOP53, PPP2R5D, TSPYL5, TMSB10, PIK3C3, PRDM2, LGALS8, KLF8, EPHA8, PDE4DIP, CACYBP, LGI2, NUMA1, APBB2,
OPN1SW, ADAM28, AXIN1, CAMK2B, HK2, MMP21, BRD4, ZC2HC1A, PDSS1, PLEK, SFRP1, USP37, ERAP2, MXI1, LIG4, PDIA3, PTK2B, CHRM3, WNK2, PML, CLTA, RHAG, NEURL1, RPL5, TFAP2B,
ADGRB2, TSN, PRMT1, GPR162, FKBP7, FKBP9, SCGB1D1, ACAT1, ROCK1, MBD1, CTNNA1, TNFAIP6, BUB1, SHC3, TARBP2, KSR2, FKBP6, CHSY1, SCN4B, SERPINF1, B3GALT4, ABCB7, RSU1, CLEC7A, NDUFV2,
ZBED4, NTN3, FKBP3, MXRA8, PIEZO1, ECT2, KANK2, RAD50, DDX47, CCKBR, LDB2, APLP2, PPP6R1, OCM2, VAC14, ALKBH2, PRDX3, HMGA2, SLC29A3, TGS1, KLKB1, TET3, SCNN1G, SSTR1, TACC3,
RTN4RL1, WDR83, SFRP4, ALDH1A1, TRIM47, SRI, SMAD6, SNX25, FXYD7, GNAS, CDCA7L, MIIP, SDHAF2, GTSE1, MIR15B, PPP1R3F, NT5C2, MAEA, ELAVL1, MAGI3, LUC7L, CRY2, PDE4C, WWOX, SDCBP,
RASSF4, SCNN1A, LGI4, LHFPL5, FEN1, ADGRE2, SPANXD, PTCD2, DRD3, DMXL1, PRPF39, ARL15, BCAS1, CEMIP, ZNF347, SUSD4, USP9X, CASP2, RAB2B, EMC10, C9orf78, PHLPP1, SLC35B2, SLC38A7, PHACTR2,
ATAD3B, DDX11, GNG12, ATP23, MIR185, ACSS2, RASSF1, SH3BP4, FKBP10, ST8SIA1, MTR, TBCB, CAB39, ITGB7, RTN1, ABCA12, ACACB, RTN2, B4GALT3, SNRNP200, B4GALT2, NELL2, ULBP2, TSPYL4, GPRC5B,
CTPS2, SOX21, KDM4C, TCF7, AIPL1, SOX13, SLC38A6, INSC, SAXO4, CCDC86, TERF2IP, CFLAR, SEMA3D, CDK9, SMAD1, OXCT2, GBP1, NAV3, DRAM1, MIR183, IFT122, HELZ, MCM4, SYNJ1, HDAC5,
DHCR7, EIF2B2, CLDN3, TPCN2, RASSF7, PBXIP1, TNIP1, CYP4F22, DLEU2L, HNRNPK, MEGF8, INPP5A, ROS1, TYR, KIF4A, DCTN2, ST7L, MINPP1, PLD6, SGPP2, KLK15, IFNL2, PCGF2, BDP1, RPIA,
GEM, ZNF296, MPG, SLC7A4, PPP1R13L, MIR107, ARHGAP35, TDG, HSP90AB1, ITCH, PSMC3IP, NTNG1, DAPK3, NPC1L1, TAC4, ART1, MTA2, SLC39A10, PSMD13, RPSA, SPI1, KCTD11, ITGB5, S1PR4, FKBP2,
CD109, ABCA7, DFFB, KLK8, ADAR, RGS2, CXCL5, STRADA, CYP4B1, HEPH, ARHGDIA, STC2, NCSTN, NRIP1, PRIMA1, DCT, PDE6B, TMBIM6, MIR10A, TNFRSF9, RYK, MED13, BRDT, FADS2, HCN2,
PPOX, PARP3, NDN, KDM7A, DOCK9, ENC1, MIRLET7C, IFNL1, GCH1, MMP16, SH3GL2, COL14A1, TRIB3, PTPN4, ADARB1, SELENOW, DOCK1, HLA-A, PROK2, BUB1B, RASSF10, CCNG2, SIN3B, MAP3K2, FANCD2,
ST8SIA6, PTPRS, LDHB, DPP4, UBA3, HINFP, ELAVL4, CAPNS1, PCDH10, ANKRD23, E2F3, PSMB4, RAMP3, SART1, FGF12, ABCE1, CRYAA, PSMD1, FDPS, HAVCR2, MYH10, PLPP3, HOXC11, GHRH, MIR22,
AKR7A2, CDH11, BBS1, GTPBP4, MAGED1, CDKN2D, MAP2K5, DIRAS1, ZMYND10, PIP5K1A, DUSP2, SERPINA2, CH25H, AZU1, DCK, ETV4, GLI3, PRMT2, CD101, TYMP, CITED4, ADGRG1, ICAM2, ADAM19, PHF3,
NEU1, PIK3R1, SBK2, IFNL3, RGS7, RPS9, CNMD, LATS2, TP73, FBP2, MMP19, NTNG2, MATR3, RPL11, COL27A1, SAA4, HNF4A, RGS16, PURA, IL13RA1, RSAD2, MGAT5, RACK1, SULT1A1, NOB1,
FASN, STAG2, UPP1, CPT1C, DPP8, NRP2, KIF21B, CDC25A, ZNF24, AQP8, ELOVL7, GMEB2, CCDC8, CLCN2, EFNA2, METTL13, CHKA, TRAP1, RNF2, EPHA7, HOXC6, MKNK1, BAK1, ENDOD1, ADRA2A,
IFNA2, TPP2, ADAMTS1, GALNT13, RAB35, PARP15, NSFL1C, DNM1L, ZEB1, SERPINI1, GAS2L1, TK1, ALOX12, UCN, PDCL, SLC25A20, STK26, DAB1, TNFSF12, MAPK7, DUSP15, PDK2, TNFSF9, DGKA, INPP1,
KRT18, S100A3, RASSF5, RHBG, BLOC1S3, GEMIN7, MLST8, STAU2, MMP23B, FNIP2, ADGRA1, NPAS3, DUSP8, GNRH2, CSNK2A1, UCN3, IFI44, ZAR1, TMEM132D, MMP25, DYNC1LI1, PDCD1LG2, FASTK, TFPI, PHF6,
F11R, BLOC1S5, HOXD1, SNX6, LIN7A, MEIS1, ARL4D, YKT6, MICAL1, ATRIP, RGS6, PEG3, ARPP19, MED31, CD3D, RAB11A, GNB5, CYTL1, CBX7, MIR130B, CARMIL1, LPAR2, TAMALIN, CAVIN2, DYNLT4,
SLC7A6, DDX43, RECQL, FOXO1, TCF19, DEK, ERRFI1, GRIN1, STK40, UBQLN2, PRDX4, SMC1A, SUV39H1, PIP4K2A, SPRR1A, ATP5F1E, CBLIF, SUSD2, CSE1L, ALG9, GALR3, ROCK2, SEMA3E, TCF4, YWHAB,
TRIM3, VASN, NISCH, HJURP, SQOR, PIAS3, PSD3, HMCN1, LATS1, MAML1, ARNT, ULBP1, SCO1, GLRA1, RRM1, EP300, SCD, RHCG, TCF12, SNAI1, HHAT, VBP1, ABCB5, EPHB4, LILRP1,
WNK4, SLC23A1, ERO1A, MIR95, POTEH, DBT, ABL2, PLEKHF1, RHOXF2, GJA10, RAB43, WDR1, CALU, PMEPA1, FBLIM1, STRN4, PTHLH, ITGA3, ANKDD1A, PCDHA13, EIF3M, LHX6, MAST3, PNISR, RBP2,
FOXJ3, PPP6R3, GPR183, RAB13, FGF16, MAGEC1, API5, GPR39, UHMK1, DAAM1, CCAR1, FECH, DCHS1, DDB2, CDK10, OGA, PAH, LRP5, NUB1, PLXNA2, RNF135, SCAF11, ACAP2, ZCCHC7, NKD2,
GNAT1, USP18, GPR15, KIF14, GALNT15, FKBP14, FGF3, PPEF1, DRD4, CFHR1, ARSD, PSMA5, CUL5, RPL19, ISL2, C2CD4D, PPP2CA, STARD6, VTA1, MICB, TBC1D10A, PMM2, KLF11, SCO2, CETN3,
TAB1, MIR27B, NDUFA5, ADORA2B, CTDSP1, HOXD8, CRABP2, G3BP2, CETN1, INPP4B, SAMD4A, KIF3C, ATP13A2, UHRF2, CTTNBP2, NELFB, LASP1, MMP20, P4HA2, MMUT, NSMF, P3H1, TXNRD2, KCNA10, GNAQ,
MATN2, GABRA5, NRG3, RCC1, OTX1, RAMP2, PPP2R2C, ATOH8, ARSL, AKR1A1, ULK2, MRPL12, FAM107A, PRPS1L1, TAS2R1, CUL1, S100A10, SIGIRR, IKBKG, DGKZ, DNMT3A, ZNF395, DAP, LPAR4, CTAGE1,
CSNK2A2, SKOR2, DOCK7, MCRS1, POLR3A, ZFAT, JARID2, MAP2K2, GLI2, PSMC1, RPL10, BLOC1S2, PFKFB3, HDAC11, CFHR3, MCC, BSG, SOCS6, HAS2, HOXC4, FAU, H1-6, PCNT, SLC39A4, ENPP6,
PLCB3, TFAP2A, HSF5, SDF2, SAFB, LSM10, KIF1C, MAGEC2, DNAJA1, CDH20, RAB20, ECHS1, CHST1, RBFOX1, SPINT1, CTNNB1, ZFYVE27, CACNG4, BAGE2, DYRK3, RPS8, VAV3, BCCIP, GABRE, APH1A,
IL24, SPOP, EHD3, DHFR, ZFYVE9, KIRREL2, CADM4, UCK2, GPR3, PDE12, CDON, F10, ABHD14A, INCA1, ADAP1, PRAMEF6, PAK6, MIR191, RAB32, ITPR3, EGLN3, ART3, IL27, STAU1, POU6F1,
RASD1, PCDH8, DAB2IP, CASKIN1, JDP2, CAMK2A, OXTR, NFKBIE, CNTNAP2, SERPINA4, SULF2, ATOH1, PPIB, HSPA14, DCTN1, PLCL1, GJA3, AIRE, CETN2, CC2D1A, NID2, BMP5, GPR137, KIFAP3, RND1,
STX5, MYL2, BIRC7, GADD45B, MAP4K2, PRSS3, NACA3P, CACNB4, RBBP4, WNT10B, MAGEA2, DHCR24, FANCC, ADSS2, NREP, STK25, FICD, SULT4A1, PDPN, ERCC5, RGS14, GPSM1, LHFPL3, TXNL1, MYBL2,
TFF2, AJAP1, ELSPBP1, TACR2, TPGS2, XPC, PIN1, TFF1, EIF6, EP400, BOC, IRS4, PPM1M, CDK2AP1, PLA2G4C, PCDHA8, GGA3, FBXO2, PLCB2, PECR, DMRTA1, FAXDC2, CD164, CPN1, NFATC2,
RAPGEF4, EIF2AK2, FABP9, UBE2C, ADAM9, ATG12, FFAR4, MIR203A, NACA, SSTR5, PRKAR2B, ANTXR2, KDM6A, RNF11, SULT1A4, SEPTIN3, NUDT6, CR2, MIR96, ASH2L, FANCA, TIMP4, NLRP11, VEGFD, ULBP3,
SYVN1, KRT31, ALDH1B1, RNH1, GNB3, SZRD1, PDCL2, LIN9, GCSH, TRRAP, ESRRB, VSNL1, CCM2, HILPDA, SORL1, ZFY, CD79A, PTK2, RANBP3, XPR1, TRAF2, CYFIP2, TP53INP1, KIRREL1, S100A2,
CA10, LSS, ARF5, PDE1A, OSTM1, LIMK2, LNX1, AANAT, RACGAP1, TGIF1, VAV2, FDX1, TOP2B, GSK3A, MIRLET7D, FLT3, RUVBL2, HTRA2, RFXANK, PGM1, IRGC, EWSR1, MAP4K4, RGS3, CAMK1,
DHH, RGS8, SMAD7, DKK3, CHIT1, KRT20, SIGLEC16, MYCLP1, BLVRB, TRPM2, CCNE2, CSNK2B, PTMS, GNS, DEAF1, ROBO2, F5, EHHADH, CHRM2, HEXIM1, HES1, TBXAS1, DPAGT1, PLCB4, MORF4,
ESD, ANKRD2, FBXW7, BAG4, RARS1, ST3GAL3, GPR148, TSPAN32, LDB3, RAD21, HOXB5, BCL11B, APOA2, CLCA4, HRC, RIN1, ATRX, ICA1, DCD, AKR1B10, MMP26, MYCBP, PINX1, RPTOR, IMPA1,
EIF2AK4, APOC3, RARB, KCNAB2, CNTN5, DAGLA, PPP6C, CUL3, MOGS, CNPY3, GHSR, CYP2C8, HDAC4, FSCN3, CTCFL, SH3RF2, SARM1, VPS41, KHDRBS3, MIR25, CPA6, GFRA4, ENPEP, SUMO2, CD33,
THOP1, MIER1, HAPLN2, MLNR, ACOT7, ZNF345, APPL1, UQCRQ, BMF, CRTAM, TREM1, CCNDBP1, CAVIN1, DENR, CUX1, ATP6V0C, HTR1D, CYP4A11, NHERF1, SERPINF2, PDZD4, TPMT, RASL11B, NEU2, SUZ12,
LBP, PA2G4, TXNDC9, TNFSF8, PAK1, GRK1, CUTA, NRXN3, HIF3A, TFR2, CD58, MCM3, SLC14A1, SAA2, NR4A2, HPCA, PARVG, TCF7L1, LAMC1, ARRB1, VRK2, SRRM2, TFG, SMTN, GTF2B,
KRT7, ERCC4, RAB33B, PFKFB2, CHRM4, MT1F, SDHD, RYBP, AURKC, UNG, MMP15, EIF4E, GSTT4, NFYA, NOVA2, GSTT1, HPGD, BHLHE41, MCM8, ACD, TTL, LINS1, LAMC2, NKD1, HOXA5,
TIAM1, LSP1, CCNH, CLIC4, GRIN3B, DDX21, FCGR3A, RAP1A, RAN, ASPN, FKBP5, SPATA21, INPP5D, LRP4, MPIG6B, SYNGAP1, LRPAP1, HIPK3, SYN2, CYP20A1, CUL4A, MIR214, EME1, ZMAT3, MIR223,
CACNG7, AKAP13, ACTN1, HCAR2, MYCL, POLI, ADAM22, FCGRT, RGS19, FZD9, FBLL1, KSR1, DLAT, IL1RAP, UGP2, MAP3K11, LXN, PIGF, KCNG2, EML1, AOPEP, NAPEPLD, HTR5A, TYMS, CBR3,
KHSRP, AASDHPPT, STAT5B, CENPV, CAMKK2, DLD, PRMT5, PTBP2, GRIP1, KLRK1, INSM1, FER, ACSL5, HEY1, SERPIND1, ARF1, CIDEB, STAT4, AK1, RALA, EEF1A1, IGLV2-8, RPL18, CYP1B1, IRF2,
FOXQ1, PLAUR, TNFAIP2, CPB1, JMJD6, SNX8, MST1R, NME3, NME4, HEATR6, ITSN1, MIR31, PDZD2, FIG4, IL1R2, CLCA1, MEN1, CYP2A6, SDC1, FABP4, RAP2A, TSPAN12, HBP1, IL33R, CDO1,
PTER, SLC31A1, SRGN, TRANK1, TRPM7, PTPRJ, ITPR1, BIK, FCN3, PPIA, BUB3, NUAK1, ZFP36, FOLR1, DNMT3L, ARHGAP31, CD82, MMP13, GJA4, BBS2, MARS1, ZNF79, HMBS, CD8A, CYP27B1,
USP46, ANK2, SRSF5, AMOT, EPHA1, MIR210, PDP1, RCOR2, QPCTL, RHD, CYTH1, ARHGEF26, SYN3, FKBP4, CCNC, CDH5, COA8, LRP6, ACLY, STK4, MT1A, PIDD1, KCNN2, AOC3, CD14,
KLK1, RAP1GAP, SLC2A3, SEPTIN14, ARHGAP4, CD70, NCS1, NCOR1, GTF2I, ADRA1D, HMGB2, KCNK9, FRK, PTGR1, WFS1, CD1C, AIM2, HDAC8, NEU3, SLC16A8, NFKB2, IFNAR1, ABCC2, HOXB7, LOXL2,
AHNAK, UTS2, NFRKB, MMEL1, CILK1, SLCO4A1, FCN2, DLK1, LINGO2, XRN1, MAPKAP1, MT1X, MSLN, PAIP1, TGFA, SIGLEC1, IFNAR2, SLC46A1, DRD1, VOPP1, NLK, CIP2A, STMN1, SYNE3, HIVEP2,
CXCR5, PKD1, SCG5, ACR, TLR6, WIF1, RBL1, HPSE2, CHMP3, DAZL, GLO1, RMDN3, YBX3, HYCC1, UBA7, MASP1, HNRNPAB, SEMA4F, SFRP2, PKD1P6, NADSYN1, IL10RA, SATB1, ADSL, SLC25A3,
SOX3, TOP2A, PGRMC2, VPREB1, PPIC, OXA1L, CCL1, USF2, FGD1, ESM1, USP2, FAM161A, TRPC7, FKBP1A, GML, BCKDHB, ACOX1, NHS, GCC1, PKN1, FERMT1, SP100, COX7B, MYH9, CAPRIN1,
HIF1AN, ATP2B1, SASH1, NME1, LTBP3, SNHG12, RNASE3, NPFF, HOXB2, CCDC88A, ACTN4, GPR65, AREG, MXD1, DNAJB1, TMEM106B, KLHL1, NCOR2, SAE1, CYLD, SIRT5, MRI1, CHCHD4, TP53BP1, STX6,
MED17, AKR1C3, MAZ, ATP6V0A1, AICDA, KIF1B, NDRG4, TRPM8, TNFRSF6B, CCNG1, COASY, SRRT, SREBF2, EPGN, A1BG, WAPL, PISD, AKAP1, S100A11, EIF3A, SPTLC2, TGM1, BRI3, CDR1, PHLPP2
